Regulator: Foxa2 (forkhead box A2)
Species: Mus musculus
Database: RegNetwork

Targets (19):
Hoxa5, Hif1a, Irs1, Iapp, Gata6, Shh, Pdx1, Nfatc3, Nkx2-1, Gcg, Muc5ac, Hes6, Sox17, Arnt, Neurod1, Sftpd, Gli2, Wnt7b, Ins1
